Organism: Homo sapiens
Source: Gene Ontology annotations
Aspect: cellular component
Evidence codes: IDA direct assay; IEA electronic annotation

Genes annotated directly (3):
- ANXA5 (annexin A5): located in, IEA
- ENG (endoglin): located in, IEA
- MIR503 (microRNA 503): located in, IDA (produced by blood vessel endothelial cell; existence overlaps cellular response to glucose stimulus) PMID:26268439

GO term: endothelial microparticle
A blood microparticle that is derived from, and contains membrane receptors as well as other proteins characteristic of, an endothelial cell.
Identifier: GO:0072563
Parent terms: is a blood microparticle
